leydig cell differentiation
Homo sapiens, Harmonizome dataset GO Biological Process Annotations

The process in which a relatively unspecialized cell acquires specialized structural and/or functional features of a Leydig cell. A Leydig cell is a testosterone-secreting cell in the interstitial area, between the seminiferous tubules, in the testis. (Gene Ontology, GO_0033327)

Link: http://amigo.geneontology.org/amigo/term/GO:0033327
Set type: biological process
Association: gene-biological process associations from curated gene annotations
Measurement: association by literature curation

Genes (12):
CCND1 CYP11A1 CYP17A1 DHH MGST1 NKX2-1 NR0B1 PDGFRA PLEKHA1 SF1 SGPL1 TMF1
